gonad migration variant
Caenorhabditis elegans, WormBase phenotype annotations

Variations in the gross movement of the whole structure of the gonad along the body wall, behind the gonadal leader cell and away from the developing vulva compared to control (Wormatlas).

Identifier: WBPhenotype:0000690
Parent terms: is a reproductive system development variant

Genes whose perturbation gives this phenotype (84):
- ncbp-2 (Nuclear cap-binding protein subunit 2): (RNAi) WBPaper00036244
- rbx-1 (RING-box protein 1): (RNAi) WBPaper00029151
- fbl-1 (Fibulin-1): (allele) WBPaper00024610
- nstp-4 (UDP-N-acetylglucosamine/UDP-N-acetylgalactosaminetransporter nstp-4): (RNAi) WBPaper00030855
- rbbp-5 (Retinoblastoma-binding protein homolog 5): (RNAi) WBPaper00041072
- ash-2 (B30.2/SPRY domain-containing protein;Set1/Ash2 histone methyltransferase complex subunit ash-2): (RNAi) WBPaper00041072
- sqv-7 (UDP-sugar transporter sqv-7): (allele) WBPaper00045849
- rpl-21 (Large ribosomal subunit protein eL21): (RNAi) WBPaper00038381
- set-16 (PHD-type domain-containing protein): (RNAi) WBPaper00041072
- prp-4 (Pre-mRNA processing factor 4 (PRP4)-like domain-containing protein): (RNAi) WBPaper00036244
- cye-1 (G1/S-specific cyclin-E): (allele) WBPaper00004382
- rbmx-2 (RRM domain-containing protein): (RNAi) WBPaper00036244
- ttr-14 (Transthyretin-like family protein): (RNAi) WBPaper00038381
- mig-14 (Protein wntless homolog): (allele) WBPaper00004408
- dre-1 (F-box domain-containing protein;F-box protein dre-1): (RNAi) WBPaper00029151
- prp-17 (Pre-mRNA-processing factor 17): (RNAi) WBPaper00036244
- lsm-7 (U6 snRNA-associated Sm-like protein LSm7): (RNAi) WBPaper00036244
- cul-1 (Cullin-1): (RNAi) WBPaper00029151
- prp-31 (U4/U6 small nuclear ribonucleoprotein Prp31): (RNAi) WBPaper00036244
- rbx-2 (RING-box protein 2): (RNAi) WBPaper00029151
- nhr-67 (Nuclear hormone receptor family member nhr-67): (RNAi) WBPaper00035457
- snr-4 (putative small nuclear ribonucleoprotein Sm D2): (RNAi) WBPaper00038381
- paa-1 (putative serine/threonine-protein phosphatase PP2A regulatory subunit): (RNAi) WBPaper00038381
- gale-1 (UDP-glucose 4-epimerase): (allele) WBPaper00045849
- skr-1 (Skp1-related protein): (RNAi) WBPaper00029151
- pigb-1 (Mannosyltransferase): (RNAi) WBPaper00038381
- prp-9 (Matrin-type domain-containing protein): (RNAi) WBPaper00036244
- rpb-2 (DNA-directed RNA polymerase II subunit RPB2): (RNAi) WBPaper00038381
- homt-1 (Alpha N-terminal protein methyltransferase 1): (RNAi) WBPaper00004615
- exoc-8 (Exocyst component Exo84 C-terminal domain-containing protein;PH domain-containing protein): (RNAi) WBPaper00038381
- sfa-1 (Branchpoint-bridging protein): (RNAi) WBPaper00036244
- rpc-25 (DNA-directed RNA polymerase III subunit RPC8): (RNAi) WBPaper00038381
- rps-13 (Small ribosomal subunit protein uS15): (RNAi) WBPaper00038381
- syf-2 (Pre-mRNA-splicing factor syf-2): (RNAi) WBPaper00036244
- B0412.7 (ncRNA): (RNAi) WBPaper00038381
- pdha-1 (Pyruvate dehydrogenase E1 component subunit alpha;putative pyruvate dehydrogenase E1 component subunit alpha, mitochondrial): (RNAi) WBPaper00038381
- fos-1 (Transcription factor fos-1): (RNAi) WBPaper00038381
- hlh-2 (Helix-loop-helix protein hlh-2): (allele) WBPaper00033102
- gsk-3 (Glycogen synthase kinase-3): (RNAi) WBPaper00035874
- egl-18 (Putative transcription factor egl-18): (allele) WBPaper00004408
- isy-1 (Protein isy-1): (RNAi) WBPaper00036244
- egl-13 (HMG box domain-containing protein;Transcription factor egl-13): (allele) WBPaper00003386
- cdc-26 (Anaphase-promoting complex subunit CDC26): (RNAi) WBPaper00038381
- rpl-19 (Large ribosomal subunit protein eL19): (RNAi) WBPaper00038381
- let-70 (Ubiquitin-conjugating enzyme E2 2): (RNAi) WBPaper00038381
- eif-1 (SUI1 domain-containing protein): (RNAi) WBPaper00038381
- teg-4 (Splicing factor 3B subunit 3): (RNAi) WBPaper00036244
- K09E4.1 (Protein kinase domain-containing protein): (RNAi) WBPaper00036244
- prp-8 (Pre-mRNA-splicing factor 8 homolog): (RNAi) WBPaper00038381
- yju-2 (Splicing factor YJU2): (RNAi) WBPaper00036244
- sqv-5 (Chondroitin sulfate synthase sqv-5;Hexosyltransferase): (RNAi) WBPaper00005868
- R06B9.7: (allele) WBPaper00004408
- tomm-40 (Mitochondrial import receptor subunit TOM40 homolog): (RNAi) WBPaper00038075
- bar-1 (Beta-catenin/armadillo-related protein 1): (allele) WBPaper00004408
- gut-2 (U6 snRNA-associated Sm-like protein LSm2): (RNAi) WBPaper00036244
- B0412.6 (ncRNA): (RNAi) WBPaper00038381
- jmjd-3.1 (JmjC domain-containing protein;Lysine-specific demethylase jmjd-3.1): (RNAi) WBPaper00030964
- rrsr-1 (Ribosome biogenesis regulatory protein homolog): (RNAi) WBPaper00038381
- ser-3 (G-protein coupled receptors family 1 profile domain-containing protein): (RNAi) WBPaper00036244
- C16A3.11 (ncRNA): (RNAi) WBPaper00038381
- wdr-5.1 (WD repeat-containing protein wdr-5.1): (RNAi) WBPaper00041072
- ten-1 (EGF-like domain-containing protein;Teneurin-1;Tox-GHH domain-containing protein): (RNAi) WBPaper00025239
- top-1 (DNA topoisomerase 1): (RNAi) WBPaper00040927
- F37C12.14 (Ovule protein): (RNAi) WBPaper00036244
- cacn-1 (Splicing factor Cactin): (RNAi) WBPaper00036244; (RNAi) WBPaper00035978
- fib-1 (rRNA 2'-O-methyltransferase fibrillarin): (RNAi) WBPaper00038381
- daf-9 (3-ketosteroid oxygenase;Cytochrome P450): (allele) WBPaper00040979
- prp-21 (uncharacterized protein): (RNAi) WBPaper00036244
- npp-10 (Nuclear pore complex protein Nup98): (RNAi) WBPaper00038381
- erfa-1 (Eukaryotic peptide chain release factor subunit 1): (RNAi) WBPaper00038381
- Y46G5A.t1 (tRNA-Arg): (RNAi) WBPaper00036244
- snrp-200 (U5 small nuclear ribonucleoprotein 200 kDa helicase): (RNAi) WBPaper00036244
- rnr-2 (Ribonucleoside-diphosphate reductase small chain): (RNAi) WBPaper00038381
- F55A8.7: (allele) WBPaper00004408
- rike-1 (RING-type domain-containing protein): (RNAi) WBPaper00038381
- lit-1 (Serine/threonine kinase NLK): (allele) WBPaper00024491; (RNAi) WBPaper00024491
- rab-6.2 (Ras-related protein rab-6.2): (RNAi) WBPaper00038381
- rps-29 (Small ribosomal subunit protein uS14): (RNAi) WBPaper00038381
- utx-1 (JmjC domain-containing protein): (RNAi) WBPaper00041072
- sem-4 (Spalt-like protein sem-4): (allele) WBPaper00004408
- spin-2 (Major facilitator superfamily (MFS) profile domain-containing protein): (RNAi) WBPaper00038381
- sec-5 (Exocyst complex component 2): (RNAi) WBPaper00038381
- dhs-16 (3beta-hydroxysteroid dehydrogenase dhs-16): (allele) WB:WBVar00250853
- 21ur-12141 (ncRNA): (allele) WB:WBVar00250853
